Organism: Homo sapiens
Source: Enrichr library Virus-Host PPI P-HIPSTer 2020
Set type: human proteins that interact, or are predicted to interact, with a virus or viral protein
Resource: http://phipster.org/

Genes (9):
YWHAH, PTK2, YWHAG, PTK2B, YWHAB, YWHAE, YWHAQ, YWHAZ, SFN

Set: Vaccinia virus hypothetical protein (gene: E8R)
